Organism: Homo sapiens
Source: ChEA3 tissue library, ovary
Content: genes co-expressed with the factor in samples of this tissue

Co-expressed genes (300):
FRMPD3, OR10G7, COL6A4P1, GRIA1, MCHR2, OR9Q2, SLC30A8, TMEM117, CD1A, PXT1, MANSC4, TMOD4, NME9, PLCH1, CES5AP1, MEP1B, ALMS1P1, IGHV3OR16-6, OR9A4, UGT1A13P, OR2H5P, OR4Q1P, AC105052.1, SSX4, SSX4B,
OR5AC4P, TAAR4P, SUCLA2P3, NCAPGP2, RP5-1025A1.2, RP1-290I10.2, RP11-338N12.1, AC012493.1, CTC-232H10.1, RP11-885B4.2, ELOCP2, IGHV3-57, RP11-131J4.12, PTP4A1P6, RP11-378I6.2, EZHIP, RP11-123C21.3, NAALAD2, OSBPL9P2, RP4-792G4.3, RP11-21I4.2, AC092570.1, AC009474.1, AC078899.3, CNTF,
RP11-728C8.1, FBXO36P1, RP11-359H3.1, RP5-837I24.1, YAP1P1, HMGB3P14, RP11-745I13.1, RP11-126F18.2, RPS4XP19, MTND6P19, FUT9, RP11-428P16.3, RPL5P20, TNN, RP1-276J11.3, VENTXP4, SPMIP3, OR11A1, EFCAB5, MTND1P35, AC025263.3, OR4A1P, RP11-395G17.1, TECTB, AC103563.7,
SPATA31C1, VPS26AP1, DAB1, CNTNAP3, RP11-244K5.6, SLC38A11, RP11-175P19.2, BX842568.2, BMS1P4, RP11-339A11.1, ECT2L, CCDC191, RP3-477O4.5, AADACL2, GS1-165B14.2, OR11H1, SPATA31H1, SPAG17, ABC14-864958H18.2, ST13P10, MRPL45P1, ABCA5, RP11-445O16.2, CA10, AC026271.5,
LRRC37A2, AC083899.3, KB-1396H2.2, SCN11A, AMY2B, CNTN6, GLRA1, RPS7P9, BP-2189O9.2, RP11-294C11.7, NUP210L, DNAH3, SLC5A8, HYDIN, FSBP, ADAD1, ZNG1F, ANKRD31, POTEI, ANKRD30BP2, RP11-203L2.3, RP11-123M21.2, CCDC73, TRIM53BP, OR4C46,
RP11-368M16.3, PGLYRP3, HLA-DOB, HDAC1P2, CMA1, OR5BB1P, AC073464.11, CATSPERE, CT47A12, TRIM77, RP11-213G2.3, LRRC70, OR5AK2, TRIM64B, UGT2B11, OR9I1, SMG1P4, OR4C15, OR8U1, OR9M1P, OR4A4P, RP11-358N4.6, OR5D13, TRIM64FP, CTD-2026G22.1,
TRIM48, TRIM53AP, OR4C7P, OR4K4P, CATSPER2P1, RP11-72M10.2, SLC9B1P3, FRG2B, OR4P4, OR5B17, OR5D16, OR9I3P, TAS2R16, CASP12, DEFB128, OR5D17P, TRIM49D2, ANKRD20A17P, CARD17P, FBXO47, SPATA31A1, OR8D1, DEFB105B, MCF2, TEX28,
RP11-51L5.3, OR52A4P, UBTFL2, OR4K17, ECD, AGAP4, RP11-626K17.5, SLC9B1P4, TRIM49D1, UBTFL1, RP11-96F8.1, PRAMEF11, ANKRD20A8P, RP11-755J8.1, RP11-566K19.8, CASP1P2, ERVFRD-1, ZNF72BP, OR8K1, AC006548.19, OR5B2, MBD3L3, OR10W1, OR2T5, TRIM64DP,
CTBP2P1, OR5G5P, POTEG, AC093642.5, OR5B21, POTEH, POTEB3, FAM90A24, SPATA31A3, AC079395.1, OR2T3, ANKFN1, OR52N1, TRIM51G, MROH9, OR10K1, PRAMEF25, ASIC5, UGT2B25P, SLC9B1P2, RP11-45D17.1, OR4D10, OR2M3, POTEB2, OR4D8P,
FRMD7, DEFB107B, OR5L2, SLC25A31, OR10A4, RGPD8, NPSR1, OR6K3, AC104389.32, RP11-294C11.11, TPTE2, RP11-144A16.3, CH17-13I23.1, UGT2B28, RP11-527L4.9, RP11-313I2.10, RP4-614C10.4, OR2M1P, SPMIP7, OR4K11P, NF1P2, RP11-513D4.1, MUC7, TRIM51BP, TRIM51,
KRTAP21-1, GOLGA8DP, HNRNPA3P4, MORC1, SMR3A, OR10J1, GOLGA6L6, TRIM77BP, RP11-667F9.1, OR10K2, NXPH1, SLC9C2, TMIGD1, KRABD5P1, OR4S2, GSTA12P, PPP1R3A, BMS1P15, SLC22A24, ELAVL4, DEFB109A, OR4A15, ANKRD20A4P, OR4A16, OR8H3,
OR14C36, RP11-1378G18.1, CTD-2313N18.8, IL22, LRRC72, AMYP1, OR4Q3, HFM1, ANKRD20A9P, ADH5P4, OR5K4, AC068279.3, ASAH2, OR10J3, CSN2, SULT1C3, MBD3L5, SLFN14, MUSK, TRAV14DV4, POTEB, CUBNP3, OR1L4, MTCO3P23, OR4K5

Transcription factor: CPXCR1 (CPX chromosome region candidate 1)
